Organism: Homo sapiens
Source: Probes & Drugs

Targets (4):
- TP53 (tumor protein p53): biochemical pActivity 6.8
- ALDH1A1 (aldehyde dehydrogenase 1 family member A1): biochemical pActivity 4.42
- RORC (RAR related orphan receptor C): biochemical pActivity 6.18
- CYP3A4 (cytochrome P450 family 3 subfamily A member 4): biochemical pActivity 4.6

Compound: PD241253
